Organism: Sus scrofa
Source: Gene Ontology annotations
Aspect: molecular function
Evidence codes: IBA biological aspect of ancestor; IEA electronic annotation

Genes annotated directly (2):
- PDGFRA: enables, IBA; IEA
- PDGFRB: enables, IBA; IEA

Genes annotated directly: enables, IEA (5):
- COL4A1 (collagen type IV alpha 1 chain)
- COL1A1 (collagen type I alpha 1 chain)
- COL5A1 (collagen type V alpha 1 chain)
- COL6A1 (collagen type VI alpha 1 chain)
- PDGFB

GO term: platelet-derived growth factor binding
Binding to platelet-derived growth factor.
Identifier: GO:0048407
Synonyms: PDGF binding
Parent terms: is a growth factor binding
